# immunodeficiency 53

Organism: Danio rerio
Source: Alliance of Genome Resources disease annotations
Evidence codes: IEA electronic annotation

A combined T cell and B cell immunodeficiency characterized by recurrent upper and lower respiratory infections, increase in the CD4+ T cell to CD8+ T cell ratio, impaired T-cell proliferative responses to multiple antigens, and impaired ability to produce specific immunoglobulins that has material basis in homozygous or compound heterozygous mutation in the RELB gene on chromosome 19q13.32.

Associated genes (1):
- relb (RELB proto-oncogene, NF-kB subunit): implicated via orthology, IEA based on RELB (Hsa)

Identifier: DOID:0111992
Synonyms: IMD53
Parent terms: is a autosomal recessive disease; is a combined T cell and B cell immunodeficiency
